Set: EGR1 (part 4 of 4)
Species: Homo sapiens
Database: Harmonizome dataset ENCODE Transcription Factor Targets
Description: early growth response 1. The protein encoded by this gene belongs to the EGR family of C2H2-type zinc-finger proteins. It is a nuclear protein and functions as a transcriptional regulator. The products of target genes it activates are required for differentitation and mitogenesis. Studies suggest this is a cancer suppressor gene. [provided by RefSeq, Dec 2014] (NCBI Entrez Gene Database, 1958)
Link: http://www.ncbi.nlm.nih.gov/gene/1958
Set type: transcription factor
Association: target gene-transcription factor associations by binding of transcription factor near transcription start site of gene
Measurement: transcription factor DNA-binding by ChIP-seq

Genes, continued:
RBX1, H2BC17, MS4A7, MIR210HG, CDADC1, OBSL1, CYP2R1, MARS1, INO80B-WBP1, ALKBH3, CHEK2P2, NOP14, MRI1, BOD1L1, RASL10B, RHOBTB3, ALLC, EMX2OS, PRPS2, TCEA2, SEC23A, NPR3, LIAT1, DRC2, TENT5C,
MIR4666A, CAPN7, RPS27L, CECR7, PPM1G, MIR4659B, IL17D, KRR1, ATP5PB, CFAP61, CACNB4, SGCA, ASXL2, SNORA60, LAMC1, GNPTAB, KIF7, ANAPC10, MX2, BOLA3-DT, NADSYN1, AP3M2, C1D, ANXA2R, OMA1,
TADA2B, DOC2A, JAM2, PRXL2A, EPC2, DDX17, MRPL23, FDFT1, LEPROT, TGOLN2, JAKMIP1, LAPTM4B, CRNDE, BRWD1, AXIN1, TARDBP, NNMT, NEFM, CILP, EXOC3, SLC9B1, SYTL1, MTX2, MPPE1, GALR3,
COMMD2, CTBP2, PEX5, MEGF9, CMTR2, CDK19, MTCH2, BEX2, EYA2, KCND3, ADAT2, FOSL2, MSL2, ABCF3, POU5F2, TBL1XR1, EHMT1, BCDIN3D, NMNAT3, RPL17-C18orf32, DDX5, S100A10, ITPR2, ALKBH2, ENC1,
MIR484, ARHGAP20, GORASP2, MTMR12, PSMB3, PLK2, INIP, DUSP10, EPB41L5, PLXND1, N4BP1, CENPP, STEAP1, CRCP, CDK9, NAGPA, CTSF, GSTM1, DARS1, CERS1, MAP2K1, PRDX5, LOC113230, PPIH, SNX21,
N4BP2L1, CEMP1, RNPEPL1, ATG10, TAS1R1, DIDO1, CORO2B, BCL2L2-PABPN1, LHX9, HOXC13, DENND6A, GJB7, ANKRD53, COQ8A, GJA5, AKAP17A, LOC339807, HIVEP2, SFMBT2, RRAGC, CYB5R5, BAIAP3, HBZ, STRADA, CPTP,
MATN4, CIAO2B, FBXO10, FAM131A, ATG4B, H2AC21, DOK5, LOC93622, KLF16, SRRM1, RBBP6, CHCHD4, GNL3L, PYROXD1, ACTL9, MAPK7, FOXF1, FGF2, COPS3, TICRR, SEC14L1, DMRT1, MFNG, NCK2, PRR18,
LOC100505658, FGF9, RPL26, SPATA6L, SERHL, PCNX4, MCEE, LRP2, SNORD68, CDCA5, EME2, NGLY1, DYRK1B, DCAF12, PALM2AKAP2, SHISA5, NETO2, IRF2BP1, MLPH, TEAD4, CDK7, PKMYT1, KRT23, RYR1, NBPF3,
STRN3, EIF5A2, MTMR4, RNH1, CRADD, NT5C3A, LPIN1, MUTYH, CFAP20DC, GARRE1, NRIP3, OGA, DESI2, AGFG2, DAP, SLC39A6, EFTUD2, THRSP, PSME2, ATP6V1G1, ACER2, SLC2A4, RAD9B, KATNIP, GTPBP1,
FUT2BP, GRINA, RDH5, MC1R, DDX54, SUMF2, COX6B2, NPDC1, ANKS6, B4GALNT4, RPP30, RAB11B, FBXL13, KIAA1143, CARD8-AS1, SNORA61, CAPRIN1, SF3A3, GPR3, PHIP, ITPR3, RHBDD1, EIF3I, SUPT6H, CCM2,
LINC01011, NOC4L, LOC728739, C8orf44, AIMP2, GLDC, LOC283856, MAP2K5, MIR96, CERK, ALG8, SNHG4, PRPF38B, SNORD49A, HEXIM1, YWHAH-AS1, NAGS, NDUFC2, CENPS-CORT, PIN1, KIAA1549L, BRWD3, GDAP2, PRDX2, POLE,
EEFSEC, FOXI1, ABRAXAS1, THAP1, EYA4, GAS5, C8orf44-SGK3, SP1, BCKDHB, CPS1, HCN4, ATG4C, SRSF6, SPRING1, APH1B, STX5, SLC33A1, NES, BMPR1A, PHB2, GMEB1, RCC1, MTX1, PIGV, PRDM12,
CNKSR3, ST6GAL2, MARCHF9, PEF1, MYRIP, GGACT, MST1R, RELL1, STK11IP, MRPL45, EVPL, GCGR, TADA3, TICAM2, ADGRG5, PCDHGC5, ANXA11, CYP7B1, REEP2, CROT, SLC30A3, ERI3, AAK1, FAXDC2, HBBP1,
TAF1A, BRIP1, GCSH, PDCD2L, POGLUT2, LGR5, RNF139, PDPK1, GGT5, MRS2, KATNB1, KIT, SEMA6A, LIPT1, IKZF5, PLPP2, C8orf76, TIGD3, HDDC2, RPL36AL, NEK2, ANKRD13C, SUGP2, COA4, SORBS3,
ORC1, NDUFB3, SLC3A2, PTPRN2, HSPA8, RAB36, LRFN5, RFX7, SLC35F2, RBMX, C1GALT1C1, MXD3, MYBPHL, HES4, ST20-AS1, HIGD1A, SLC25A25, CLUHP3, CSNK2A2, ABHD17B, CLDND1, ANAPC16, GAS1, MUS81, SKP1,
CEP170B, GATB, DNAJB6, RASD1, HPS4, MATCAP2, NR2F6, GATD1, PTGR2, PMS2P4, PAQR6, PHF13, SESTD1, CDC16, MOSMO, STX4, KCTD18, LOC100507557, NEK9, MRPL57, NUDT18, ADNP, PROC, CFAP221, C5orf22,
ARGFXP2, MARCHF4, DPYD, IL6R, MOCS2, SDHAF4, RAB38, RPL37A, CX3CL1, FABP5P3, CNOT4, PFKFB4, TMEM268, LPCAT1, SLC30A6, SEC24B, MALSU1, IDH3B, POLR2H, MAP4K5, DKK3, TFDP1, NKAPL, SMIM14, PHKA1,
CSTB, ELOVL4, SNX24, ANKRD12, H1-10, IKBKB, KCNC3, PSAT1, BAHCC1, FOXP4, SLCO6A1, INSRR, SLC25A14, DCAF15, COG8, ETNK1, PTPN23, FOXP2, C16orf46, SMARCC2, EDA2R, FAM149B1, ACTN4, COP1, LCP1,
CIB3, HAR1A, GRM2, PHF10, MCRS1, MTHFD1L, ARHGEF16, MT1DP, LYPLAL1, RAPGEF4, LOC100130417, FGFR1, FAM187B, SYF2, DAPK1, ACTL6B, MIR3656, FUBP1, ELAC2, ARVCF, CLSTN3, IL6ST, MIR3917, LOC100270746, HIP1,
MACF1, SARAF, LOC283335, SRSF4, OCRL, RBM8A, PTAFR, SESN3, DDX28, RPL7L1, DANCR, KIF2A, GTF3C4, NSFL1C, DSCAML1, DEK, RIOK3, CHMP2A, ANKIB1, SPATA13, PSMD12, ACACA, SLC25A10, CSDE1, POLR3G,
C2orf69, MTRES1, MIR3650, ELP5, INPP5E, EDC4, SLC25A32, KGD4, P4HA2, SDE2, ELP2, NUDT21, FAH, DNAH14, RREB1, KLF13, HDGFL2, ENTPD6, SNTB2, EXOSC5, ANKRD55, CDH2, KIAA0586, GPX7, CDK5RAP1,
COL9A3, EPB41L4B, IL15, NSUN7, ADAM22, FBXO16, CERS4, SENP6, KCNT1, ACTR3, PNKD, GPC5, CCDC127, RBM12B-AS1, PHETA2, RNASEH1, C19orf12, SRRT, SLC7A6OS, RTF1, PRRT3, C14orf119, C3orf80, SDHAF3, PUDP,
LMF2, MIR570, FGD2, FOXP1, LRRC20, MANF, STRBP, APCDD1, AEN, EREG, CFAP52, DDX6, LYST, MIR4727, LOC143666, SYNGAP1, SIRAL2, SLC51B, SOS2, SELENOW, PLPP1, E2F7, RAB3IP, SMARCA1, PDE3B,
ATPSCKMT, SEMA5A, SNHG29, MRPL24, NHERF2, MYO18B, PLCB4, GPR137C, SMIM8, CA13, PHKA2, MIR3667HG, FANCC, RBM26, MIR3678, PPIB, LZTR1, LOC100132352, KIF5C, C9orf40, QNG1, FGF13, SPO11, SLIT2, SLC25A3,
MIR1234, C19orf25, COXFA4, CRYBB2P1, GNS, CA10, SNORA78, MIR4721, ANKS3, BATF, CFP, EFCAB13, SBDS, LINC00229, HAX1, PRKCA, SBNO2, GYG1, RFC5, PLEKHA3, MXI1, CRIP1, RPS17, PHTF2, NXF1,
EXO1, SPATA31A6, ORC4, PICALM, C1RL, REEP3, CBFA2T2, OTULIN, C18orf32, ID4, AKAP7, DAB1, CPEB1, SKAP2, PGAP1, APOM, MYCBP2, CCR10, NHLRC2, CAMLG, MIR3621, HCRT, ABO, MIF, PKHD1L1,
AOX1, ANAPC5, PIK3R1, ACADM, SCARNA2, HROB, LIN28B, TCEAL1, SNORA9, PRKCSH, JKAMP, NLK, DDX49, MIR4257, TERC, DNAAF2, IFNGR1, DOCK11, CCDC9, GPATCH4, LIN7B, LRRC37A3, JMJD7-PLA2G4B, LOC100506801, IFT25,
GRB2, TBCEL, SGCZ, CCDC126, DUSP13B, CNNM2, PNPLA1, OPA3, ABTB2, PPP3CA-DT, CCNE2, KIF24, AVPI1, SERTAD2, ODF2L, CD70, POLA1, TFAP2B, AFAP1L2, WDCP, SELENOH, PMS2, KBTBD11, NFATC1, CYB5R2,
MFAP1, FUCA1, NGRN, CFAP74, CATSPER4, CCDC112, POLR3C, ACADVL, ASB13, MIR1306, SDC4, SDHC, FBXO9, NF1, PREPL, PDXP, CXADR, SH3BP4, MMS19, KPTN, HEPH, ARAP2, MAPK9, MRGBP, GSS,
PLCG1, PPM1H, PRDM14, AKAP10, MSI2, TMT1B, HDGFL3, NT5C2, PASK, PTPN3, MIR1236, ACAD8, MARCHF6, SIGMAR1, PTMA, H2BC12, PXT1, PPP1R9A, KCNQ1DN, H2AC6, TCP11L2, RPS6KA1, GPN2, ARHGAP5, MYO5A,
SLC6A19, MAGI2-AS3, RPL5, ARHGEF26-AS1, JCAD, STXBP3, LOC100507373, BOP1, POLQ, CRLS1, LHPP, KCNK7, NDRG3, ADAM15, LPCAT2, CAMTA1, NME6, BBC3, RHBDF2, MIR4749, ATXN7L3, PWWP2A, IPO7, SF3B6, SREK1IP1,
FLVCR1-DT, FOXN2, NKX2-2, LOC642361, SNAI3, HOXD8, AHCY, LRRC3, ANKRD11, AURKAIP1, ATP6V0C, SLC38A11, LUC7L, ACTR1B, SSR4P1, AK5, H3C6, GTF2IRD1, ACYP2, GEMIN6, HS3ST5, LUZP6, IL12B, DNAJC4, GNB2,
DCUN1D3, DLG1, B3GNT2, KHNYN, SARNP, S1PR4, CENPV, LIN7A, DUS3L, MIR632, SLC32A1, ITCH, CFAP410, MIR615, IFT122, OSTC, PTK2, RGS5, GAREM2, SLC2A3, RAB5C, MIEF2, DHRS13, APRT, ST6GALNAC2,
CREBZF, NOB1, RIMS3, PHLDB3, SMPD4, KIAA1671, HNRNPLL, CCNA2, PLXNA3, MCHR1, KREMEN1, NPAS3, MIR4785, CSF3, DRC3, DECR2, MIR146B, HADH, SERPINF1, BTN2A2, EIF2D, DENND5B, C5orf24, NCOR2, SPTAN1,
NR1D2, H3C3, ADAT1, RPS6KA3, SNORD49B, CENPI, SIRPA, SART1, FAM76B, FABP3, PDIK1L, OTX1, NPAS1, LOC100379224, MTBP, RTN4RL1, SERAC1, ARHGAP19, FGR, ADAM19, PRC1, RBM10, TGFB1, FAM199X, SHISA2,
FAM222A, EIF1AD, RLIM, SNHG28, PLEKHB1, TBL2, IRAK1, IRF4, CCDC174, NMD3, KLHL36, MIR302C, REPS1, ODAD3, PAQR8, KDM3A, PSMG4, SEC24A, MIR1292, AP3M1, NUDT4B, FAM220A, RDH10, MT3, DNAJC27-AS1,
C14orf93, HSDL2, FNDC1, PHLPP1, CDH7, DGCR5, FKBP1B, AKAP9, NADK, REEP6, RPS9, MYC, ITPK1, CFD, AHSA2P, RPL15, PXN, C17orf58, PARVG, POLL, LCOR, DEF8, DOCK7, RHOA, MIR320B1,
CMPK2, ARK2N, CIMAP2, CDRT15P3, PPIC, CIMIP6, RAPGEF3, SH2B2, ATOX1, FBXO7, RGN, ABCB9, MAPRE3, SLC7A1, GCHFR, FNIP1, PKP3, KIN, PIR-FIGF, LINC00485, KIF26B, MXD4, TERB1, SOCS2, CCNF,
TAGLN2, C22orf46P, LOC100288748, LYSMD3, GNA13, COMMD8, PAIP1, REV1, ARL6IP4, GNAL, NCR3LG1, MIR3191, PUS10, MIR1281, GATA4, PINK1, MDFIC, DUS1L, CCDC51, NXT1, OXSR1, KCNB1, DNAJC1, MKX, CXCL12,
CPQ, SACK1G, CLDN5, NAA20, MIR3661, ASB16-AS1, ROCK2, INO80B, MIGA1, SNORD22, CHST11, BANF1, PCMT1, IQCB1, PACSIN3, BRK1, RARRES1, EMBP1, SNRNP35, HOXC4, SDR42E1, CDC20B, TASOR, THYN1, CEP70,
MIR802, WASHC2C, ENO2, H2BC8, ERRFI1, PAOX, NELFA, DDX19A, CIMAP1B, NEK10, FAM174B, MTR, CRELD1, EEIG2, PRH1-PRR4, MIR4665, PPA2, LGI4, GAS2L3, CHD3, FRMPD4, LDHB, BLVRA, AHR, IL2RB,
NAA40, LOC100288181, RAB11FIP3, L3MBTL2, C4orf36, BID, GNL2, RARG, MIR4678, SCLY, PAX2, RAP1A, SIRT1, OSBP, MYO19, SYNCRIP, SEPTIN7, OLMALINC, RB1, EOMES, FUNDC1, PLEKHA8P1, PANX1, SLC2A1, LNPEP,
BHLHE22, MED20, FCHSD2, EBAG9, COL11A1, CREB3, NHSL1-AS1, MAN1C1, LCN8, RBAK-RBAKDN, GCDH, DNASE1L2, MLYCD, INTS8, HACE1, SNORA71E, ELOVL7, PRDM6, SLC37A4, ENTREP1, PLCE1, PODXL, MIR4513, MED1, PRND,
SETDB2, MIR9-1, EMP2, KIAA0319L, DTNB, NOP16, FBXO42, PRDM10-DT, RASGRP4, CYB5A, SNORA84, PEX19, CA2, MSRA, RAVER2, DENND10P1, MRPS35, ALDH1A2, RABEP2, RAB3GAP2, SNORA70, SLC27A6, RAB11A, LARGE1, MTMR3,
RUBCNL, GINS2, DENND3, PCGF5, LCMT1, RPRD1A, MPP1, ALPL, LOC100132356, QPCTL, MAP3K8, FLYWCH2, COX20, EMC7, INVS, NKX2-8, DGKH, KNL1, NECTIN1, ASB3, MOB4, TFRC, ISCU, MYO1G, SERTAD4-AS1,
LTN1, MMRN2, ALG12, BCAP31, RAB21, LOC155060, ITGAX, IDNK, SLC25A33, GLIPR2, DUSP2, STEEP1, PXMP4, SH2D4B, ISM1, DDX59, CADM2, TBXA2R, MIR4515, F3, MTFR1, CDNF, C11orf71, MIR124-2, FMC1,
FAM110C, DYSF, RBPMS2, EZH1, MYL6, C1orf174, PFDN4, NDUFAF7, SEPTIN9, SLC44A3, LARP1B, H2BC21, ADK, EIF2AK1, C11ORF48, CXXC1, TBK1, EZR, PEX2, MSX1, CAMK2N2, CACNB1, NSD1, BUB1B, KLHL26,
B3GNT5, MIR302D, NOL8, MIR1915, LCORL, DCLRE1A, PTPN6, LOC100294362, SASS6, CHCHD7, CDR2L, ABCB6, SLCO3A1, SLC40A1, OFD1, PRDM7, MYO1D, SUMO3, LCLAT1, CGGBP1, COX15, PLPP6, DYNLT1, PCSK7, STAG2,
MIR2861, KIAA1586, FBXL19, PKN2, CHCHD1, FHOD3, CCNJL, CNPY3, SPOCD1, PCNX2, ATP2A2, N4BP2, EML3, PARS2, SERTAD1, PDIA5, ADI1, POFUT1, PAX1, DYNC1H1, MAP1S, AMH, APOC4, MCM3AP-AS1, COL6A4P1,
PDLIM2, TATDN1, ICOSLG, SPMIP8, HDHD2, NAGK, SNORA24, CNN3, LOC442132, KNTC1, RHOBTB1, PRR12, KCNG3, HMGN3, RBBP4, SLC25A23, NMT2, DZIP1L, FER, SLC22A23, LOC646862, CHMP6, ABCG2, SNORD76, PDCD7,
RRAD, C20orf96, NUBP1, PPM1E, CFL1P1, NT5E, CLP1, PITPNC1, FAM219A, RASGRP1, MCMBP, FBXW11, CYB5R4, SIRAL1, COL9A2, JPH2, SMARCD1, C22orf39, MAFG-AS1, SEPHS1, GUCY2D, MUC1, CDIPT, STK26, COPS8,
NAA25, EXOSC1, TACR1, NRBP2, SLC25A19, DDRGK1, FSCN1, PTGES3, H4C16, MEGF8, NBAS, MIR424, CCDC117, SOX18, SLC38A1, GOLT1B, LDLRAD4, STAG3L2, ANKRA2, PIK3CA, CBS, GNAO1-AS1, NUP155, SPIN1, MIR3655,
DDAH2, CHRNA7, EPHX2, RAET1K, ERI2, PMS2P3, ADCY1, MIR423, AMER3, MIPEP, SLITRK4, RAB4A, FAM76A, KRTCAP2, GATD3, OCLN, FBP1, ADAM17, FAM53C, FSIP1, GH2, POFUT2, MRPS26, CSTF2T, DRC9,
CORO6, LMTK2, PPP1R14B, DNAJC5, CFAP263, LOC100132215, DAD1, CKAP5, ABHD12, FRMD5, PAK5, PABPN1L, SLC16A9, ASCL2, HACL1, GTSF1, LOC283922, NR1D1, PLAGL2, PPIE, SLC18A2, DYNLL2, SNRNP27, OPA1, MIR4787,
DOP1A, DALRD3, RGL1, PTPRE, NHLRC4, ADCY9, MAST3, KLF1, MPRIP, ALMS1, MRPS25, SLC33A2, MIR4690, SMC1A, HEY1, CAPS2, ASPH, ANG, SREBF2, OSBPL11, SELENOM, COQ2, MIR1258, SYCE2, FZD2,
BTG2, CIRBP-AS1, H2BC13, PLXDC2, SORT1, SPI1, AUNIP, SELENOT, ETV1, NCALD, PFKP, CAMK1D, FKRP, CXCL1, PRKD1, PRR13, FAM89B, KLHL21, CDC42EP3, FKBP14, DYNC1I2, ROGDI, CCDC28B, EPOP, CTSA,
SYNRG, AIRIM, RHOV, ARHGEF1, ASIC1, BAGE3, ALK, NUP210, SLC22A31, RHOB, NKX2-5, SWI5, HNRNPM, MTRR, BCOR, ST8SIA3, THAP6, PDE1B, ADGRD1, DPY19L1, LOC285074, GULP1, BPGM, DNAJC2, EPRS1,
GINS4, THAP9, LSP1, CLDN15, EEF1G, LRRC8E, NETO1, COG3, PPP2R1B, PPP4C, SNHG11, RBM47, NDUFS7, AGL, GPR107, C14orf132, LOH12CR2, GTF2H5, HIF1A, CNN1, BTG3, COL14A1, MYOM3, RGCC, PPP1R15B,
MIR145, SNORA13, SLC25A39, FAM66C, HIRA, MGLL, HEMK1, NAIF1, MIR375, RPL6, ST6GALNAC5, LIN9, FNTB, SSU72, TDP1, EID1, SGSM3, NPC2, BCKDHA, NDUFAF6, BMAL1, PRAF2, SETX, ATP1B1, MTMR14,
BMP8B, PLK4, LPAR1, PSMA7, PANK2, PDIA6, C5orf58, H2AZ1, TMEM131L, HAPLN4, TASP1, RPL13AP5, CAMSAP1, PSMD7, ALG11, MAPK15, FCRL5, MIRLET7BHG, RECK, FYN, MRE11, POU2AF1, PHTF1, DMTF1, RPS6KB2,
RPAP1, RAD51AP1, KLF9, NRF1, MAFA, CACNA2D1, CYP4A22, LOC389247, KCNE3, AGRN, GRK3, HSD3B7, KIF20A, SLAMF1, NTN3, EPB41, KDM4D, PPP1R12C, MACROH2A2, RASSF2, ATP13A1, SLC25A12, ADAMTS1, PPP3CA, MRPS16,
HPSE, CLIC2, ADRA1B, FAM120A, NEU3, CPN2, DNAAF1, LRG1, KIZ, LIG4, CAPZB, NCAM2, CC2D1B, DTX1, LIMD1, CIMIP2C, DOCK10, SMAD9, COMMD3-BMI1, GDPD5, ADAMTS6, LEMD2, KPNA2, GPC2, FPGT-TNNI3K,
GRHL1, NHP2, SPATS2, GTF2H2, NDUFV2, SNHG9, CBLB, RAB39B, CPLX1, KLHL15, AK8, MERTK, PRDX4, CCDC148, HUWE1, POLR3A, ERVK13-1, MTMR9, AXIN2, NFIA, C12orf56, SNX16, CENPE, GFOD1, CITED2,
MCM3AP, CDCA7L, PAX6, MAP3K6, COMP, IDH3A, SHISA4, NAB2, SCARB1, SNORA21, TAF5L, CHKB, ANLN, CCDC24, COCH, GTF2H1, DHODH, MYOF, RAD51C, RNF112, FAM86EP, C1orf216, ANAPC11, SYNGR4, CFDP1,
CACTIN, MIR574, MINPP1, ENDOD1, LINC00526, OSBPL6, SLC25A22, SNORD44, CNDP2, CHMP2B, LSM1, GLO1, MIR1289-2, SOX8, BARHL1, ZNG1C, SPATS2L, MAPRE2, FOSL1, HSD17B7, EXOSC3, CD2BP2, MIR4530, EZH2, CFAP53,
MRPS28, SLEAR, CLTCL1, LLPH, CELF3, PDSS1, ROCK1, ADAMTS5, C3orf38, CYTH3, SCIMP, TAX1BP3, ACIN1, NME7, RBSN, PLEKHJ1, RNASEL, FSCN2, SCYL2, SGMS1, POLR2J, ELOVL1, OGFOD2, TCL1B, PRKCG,
KAT8, PACRGL, ATP13A2, CMTR1, MATCAP1, ARL13B, RSAD1, SLC35A1, HAR1B, AQR, RPL22L1, ERBB2, SHQ1, COMMD10, FAM3C, SPG21, AVL9, APLF, LONRF2, PLEKHA8, SHTN1, TCERG1L, SERHL2, DPH3, RCL1,
GEM, DBNL, GJC2, CLCN7, POLR1C, MCAT, MROH8, FGGY, SLC35G1, SPRYD7, ACP1, RPS29, KCNH1, CNOT2, PAFAH1B3, FIGLA, FAM133B, CCDC71, POLR2J3, SPAG7, LRRC59, KBTBD2, PBX2, CGN, PLD1,
METAP1, BRAF, RPL32P3, HMBS, KCTD9, MAP3K3, ADAMTS19, SRSF8, PAQR4, DDX50, FBXW4, CHD7, MRPS33, NAT14, SPRED2, RPL13P5, LOC100289561, ISG20L2, ELOVL5, STON1, GLRX2, SNORD96B, ARMC5, CWC15, CCDC140,
THEM4, TCAIM, LAPTM4A, POLD4, MRPS11, RPL7, DDHD1, NDUFA13, PRPF40B, EMC6, SH3GL3, LENG9, BTBD1, NPTN, RBMXL1, RIF1, FBXO24, HMG20B, BICDL1, INTS3, FHL1, E2F8, ACSF2, ELOC, RTRAF,
CDKN2A-AS1, MIER1, MIR1208, CIRBP, SMIM19, BUD13, ABHD14A-ACY1, DDAH1, FUBP3, FANCD2OS, OTOP2, SMPD3, FARP2, ADD1, RNGTT, ERC2-IT1, ATXN2L, CYBC1, NIFK, TAF7, EIF3G, LOC100507346, LOC286059, SHFL, DOK2,
NR5A1, RTN3, NEXN, CFAP144, LRP1, ATXN7L2, MNT, KANSL2, MINDY3, GNA11, PNMT, MIR4426, H4C5, RILPL1, MIR4683, CHAD, CALM1, OLFML3, RWDD3, SPPL2B, DYNC2LI1, RPTOR, PPP2R3B, EIF1B, PDE6B,
SIN3A, B4GALT4, CTTNBP2NL, BPNT2, PSME3IP1, NDST2, ANKRD46, SNX17, CUTC, EXOSC6, PRPF38A, COQ5, LOC100507217, LIMD2, C15orf61, CPSF1, CREBBP, MIR3936HG, GIGYF1, CLOCK, DMAC2, SH3TC1, POLR3GL, FYRD1, MIR4781,
HOXA11-AS, NR1H2, DIRAS1, DTD1, RIN1, PGRMC1, HMGCL, C12orf57, SYNJ2, CSRNP1, CMC2, LMX1B, THUMPD2, DMTN, SNRPN, SCN5A, BET1L, IMMP2L, LRRC34, HMOX2, SCFD1, SLC66A2, PPP4R1L, PXDC1, MIR1205,
SSR3, HNRNPR, LY75, MICU2, LOC730668, KIF22, AHI1, SRSF3, CHMP3, EPG5, ATG4A, AQP11, FNTA, RPL22, MTFR1L, MZT2A, MRPL53, GOLGA7, SOCS3, CYCS, RFX5, ACTR8, SCML2, PSMD6, TAS1R3,
ST14, YJU2B, ACAA1, RPL19, SPINT1, PNPLA4, SSR1, RASSF3, AGPAT3, CTPS2, PANK3, EBF4, DOCK8-AS1, RPS3, GAL, MLLT11, EEF1A2, FAM217B, C21orf91, LOC643339, LINC00235, FAM78B, ATRN, SAMD8, MFAP3,
CCDC71L, DDX18, CALU, SUCLG2, DDX43, ATN1, KIFBP, H2AC7, PRMT7, COG7, FKBP2, RAB30, GLYCTK, RNF32, INTS12, BRCA1, PLXNC1, BARD1, KIF1B, H3C2, L2HGDH, IRF2BP2, IFRD1, EXOSC2, SOX17,
RAB27A, MIR1225, PAIP2, ASGR1, EXOC1, ANXA7, COL5A3, SANBR, DLG4, LRP6, CDH15, ABAT, SLC35E4, TEDC2, ATRNL1, DCP2, NUP54, DIMT1, PLPP5, C1orf122, NINJ2, SLC6A9, SEC61B, PAXX, SLC6A5,
SRRM2, STYXL1, EDF1, RTN2, CASP6, SHPRH, SNRPD1, RILP, POLE3, ATP5IF1, IRF6, PI4KB, SCAF8, RBP5, EXOG, APOO, CDC42SE1, RNF141, SNORA26, IMP3, DGAT1, APOC4-APOC2, SNRPD3, RFC3, RIC1,
SOWAHA, GTF2H2B, INHBE, SNRNP200, SLU7, METTL2B, C19orf73, LOC100130987, TAF2, FH, LPIN3, EBPL, SYTL4, ANGPTL6, DCK, EGLN3, ETFB, TATDN3, AFDN, MRPL44, DHRS3, EEPD1, DKC1, MPC1, PDIA2,
CARS1, TBC1D23, CUL5, SMAD6, OLFM1, ADGRF3, AQP6, MIR3910-2, CPNE5, ARHGAP9, IARS1, PLAG1, HAUS7, NDUFA7, SH2D2A, FAM234A, LOC100128288, PYCARD, MARCKSL1, MED13, WDR97, NUAK1, GPATCH3, RTCA, MIR93,
CCNC, S100A13, GXYLT1, RASSF9, ATXN7, DERL3, MIR1538, CXXC5, PLAA, RNF138, COMMD6, LOC643923, DNAJA2, SYT11, MYO10, SPTLC2, DNLZ, KDELR3, NCBP2, LOC646938, ETV3, SP3, MIR337, SCYL1, KIAA0825,
FBXW5, AICDA, SLC25A16, GOLM1, RRM2B, NCF2, TAF6L, MTERF2, ACTR2, DCTD, KRTDAP, AIF1L, ARHGAP23, STC2, ABHD6, MIIP, HNRNPUL2-BSCL2, C1QTNF2, ARHGEF26, RNASE4, PMVK, JOSD1, SNORD26, FIGNL1, NCDN,
GOLIM4, C7orf25, KCMF1, PYDC1, MYNN, ATE1, RASSF4, LARGE2, KDM4B, KLHL23, RALA, NBPF1, REST, POLG, FKBP3, NPHP4, ENTPD5, IL9, RUBCN, SLC2A8, RXRA, RHOQ, EWSR1, ERH, BBS1,
HERPUD1, CASP2, CDA, ICAM1, IFT46, SCD5, LOC100507600, LRRC36, PSMB4, SLC71A2, PRDM2, PDP2, ZFTA, PADI4, IRAK3, PLXNB1, C5orf34, EEF2K, STK11, CACNG4, SSB, RUNX1T1, NUDT3, HS3ST6, MIR4726,
RNFT1, NAMPT, ARRDC1-AS1, MYLK4, INPP4A, MIR3912, ADGRG6, MTFMT, SNHG10, DICER1, CHRNB1, SLC71A1, SNORD35B, PRDM1, HAUS2, ARL2, BLOC1S1-RDH5, AMHR2, AJAP1, KLHL12, TCF23, PIGS, GOLGA7B, ATAD3A, LOC100129518,
COMMD4, CIMAP1A, SNORD110, B3GAT3, ACER3, DDX21, NAA60, NR4A1, HEATR5B, KLHL40, CDH24, MRRF, SNORA6, GAGE2C, GAB2, EMC2, ASF1B, ILDR2, TFDP2, SLC25A47, RAB3A, TFB1M, CBR3, TEKTIP1, MTF2,
ARMCX6, DNAJC30, NFKBIZ, KNCN, LOC63930, EPS8L1, EML4, CENPN, BDP1, SHARPIN, EVC, POLE4, FAM47E, CYP26A1, RPL14, CABIN1, KRIT1, CARD19, IK, CEBPZ, SEMA4G, RAD51AP2, LRRC73, MIR4453, MAGIX,
TEX14, PNMA8A, HIGD2A, MED11, PLD5, ADIPOR2, EFNA3, NIPSNAP3B, PHF20L1, SPTBN1, STK39, CCDC69, HAP1, EIF3J, INKA2, LOC644656, PDIA4, P3H1, MKNK1, MRPL14, CLDN4, ETV6, GTF3C3, SLC2A4RG, FAM227B,
DAZAP2, GPR162, HARS1, PKD1, RNF43, PHF23, MCUB, MOGS, SIN3B, KIF15, MIR4734, MIR425, H1-10-AS1, C19orf33, DBN1, KCNN2, EIF4A3, EVL, C1orf35, BABAM2, PKP4, ADCY6, CD274, HLF, MSX2P1,
EFHD2, PI4K2A, ADGRA2, SNORD50A, H4C2, FGF22, DIPK1B, CARD10, PGM2L1, COMT, ASNS, ATP6AP1, CCL1, DNPH1, MAN2C1, ARL2BP, INPP5F, DCTN1, RBP1, POLRMT, EHBP1L1, CPNE2, SNAPC4, KRT79, SNCAIP,
RPS10-NUDT3, H2AC16, FAM151B, CCDC102B, IGFBP6, GEMIN8, NFS1, KYAT1, BTF3, CCDC50, CRBN, QSOX2, PLEKHN1, DHFR, RPL41, PTPN5, ATF7, CRIM1, APEX1, SENP7, CRY1, RNF126P1, RPL11, PWP2, MIR4285,
FAM169A, RASEF, ORC6, NRGN, TAX1BP1, SLC35E3, AP2A2, MIR1260B, PSMC3, CDK16, SNRPF, CILP2, SLC60A2, CSPP1, ASB2, TENT5A, PITX1, CIBAR1, ARHGEF12, SLC6A3, PKNOX2, MIR675, IFT80, TBCB, TMEM94,
SIRT7, POR, SCARNA12, GAL3ST2, DKKL1, MIR4492, PEX10, MIR191, SCD, KMT2A, PDZD8, RTL9, SIM2, TAF9, GPHRB, ATP1A3, PPIL6, THAP2, NMUR1, ALG2, FAAH, SBF2, SPAG5, CHN1, GLUD1,
NUF2, ADAMTS2, FAM86B1, PRODH2, MAK16, RBM15B, GPR158, CLIP2, LSM3, MAPKAPK3, COBLL1, POU4F2, MICOS10, GAA, GAREM1, SNRPA, FBXL19-AS1, PAPOLA, LOC728730, RAX2, RANBP9, ISY1, RACK1, DMGDH, CCDC90B,
KBTBD3, TCHP, COPS5, RPN1, ERGIC3, HYMAI, CACNB3, NCOR1, PTPRF, IFI6, B3GNT1, SAT2, ANXA8L1, PGS1, ATP2B4, DPY30, DEGS2, SC5D, SAMM50, PTF1A, RTN4R, RABGGTA, QSER1, OSGEP, CNR1,
SRP72, SH3GL1, RHBDL1, NHERF1, NYNRIN, MRPS27, SMAP1, EFR3B, FAM32A, NTNG1, PEG10, KICS2, TEAD3, ABCA12, MIDEAS, STRIP1, CLDN19, MRPS23, PLTP, ASCC3, BRD3, HOXB4, RAPGEFL1, PCSK9, H3-3B,
AKT1S1, IQSEC3, C17orf100, NOTCH2NLA, EBF2, LMAN1, ASPSCR1, ANAPC15, MTCP1, MFAP3L, SPATA2, PARP16, KDM1A, RAB3D, FMO9P, MZB1, TFDP3, ELOVL3, PPP1R21, PARM1, MFSD12, HYCC1, MPHOSPH10, GPR183, KAT7,
CRACR2B, HDAC10, MYLIP, SACK1A, FYTTD1, GDI1, FDXACB1, FLAD1, PLPPR3, MIR3199-1, GK, POLR3E, NUP188, GTPBP4, CITED1, MIR3180-5, EPHX1, FAM181B, PTPN13, LRATD1, COX11, SMPDL3A, SMYD5, RPL35, HOXD9,
FAM204A, RMDN1, LOC100130992, GRSF1, GANAB, NIPA2, OPN3, DPY19L4, SLC25A44, NQO2, LINC02716, RAP2A, RPL34, KDM5B, DOCK2, MIR3665, CATSPERG, MARK2, GLTPD2, LMBRD2, SERF2, ANKZF1, TIGD4, SETD7, FRK,
SPIN2B, FER1L4, FAN1, ALG6, PRELID1, LINC01816, NDUFAB1, RNF115, AP4S1, GGH, ELP1, FAM86C2P, APAF1, PPP1R26, RPL21, KCNC1, RECQL4, PFDN2, EIF6, ADAR, GPR155, ARHGAP30, HDHD3, GRAMD2A, PGR,
RBM3, ABCC4, FDPS, HERC1, SAMD5, APPBP2, NUDT9, HIC1, MIR497HG, SNHG1, MOB1A, SP2, AMER1, CCDC42, SUSD3, RBM33, AMACR, NFE2L1, HOMER1, ABCD4, MRPL35, STIM2, PSCA, PTPRS, MDH2,
TBC1D32, RAB6A, ALDH6A1, NCF4, FBXL2, SMG7-AS1, LTBP2, AP5S1, PHB1, HNRNPA1L2, TARS3, KDM1B, RPL9, RPAP3, FTSJ1, CYB5D2, PRKAR1A, PLEKHO2, CCAR1, LINC00173, COL8A1, SNORD75, CDH10, MLLT3, JOSD2,
EFCC1, LINC00265, OGFR, LSM10, POU3F1, FAM222B, FAM86HP, DAZAP1, SLC12A8, KTI12, INTS10, HNRNPUL1, ABHD17A, CC2D1A, HINFP, SLC66A1, GTF2B, NKD1, MIR31HG, PSMD3, MAP2K3, ENDOG, STUB1, IGFLR1, SLX4,
CLMN, ARFIP1, DDX51, JADE2, DND1, FAM114A1, TMEM121B, NCAM1, FOXL1, PDLIM7, KLF2, MFN2, OPRL1, CHD4, EIF2B5, LINC01194, AKAP5, NIBAN1, P3H4, MYBPC2, BCL2L13, FBXO34, BOLA3, ESRRA, MRPL51,
DLK1, NTAN1, DNAJC5G, BHMT2, GRAMD1C, RBM39, STAG3, CAMKV, NKX2-1, MOB1B, TBX18, DMRTB1, CPSF3, ANKRD17, CLUH, CTNNB1, KMT5A, PPFIBP1, LOC284865, GPC3, PXYLP1, NMNAT1, RBPJL, MEA1
